Organism: Mus musculus
Source: MSigDB 2026.2.Mm, GO biological process

Members (107):
1700017B05Rik, Adipoq, Anxa4, Arrb1, Arrb2, Azi2, Cactin, Casp8, Cat, Ccdc22, Cd200, Chrna7, Cul1, Cyld, Dab2ip, Dnaja3, Esr1, Faf1, Fbxo7, Fbxw11, Gstp1, Hdac1, Huwe1, Igtp, Ikbip,
Ikbkb, Ikbkg, Il1rl1, Irak1, Irak2, Irak3, Irgm1, Irgm2, Itch, Klf4, Map2k5, Map3k7, Mapkbp1, Nagk, Nfkbia, Nfkbid, Nfkbie, Nfkbil1, Nkiras1, Nkiras2, Nlrc3, Nlrc5, Nlrp12, Nlrp6, Nlrx1,
Nod2, Nr1d1, Nr1h4, Olfm4, Optn, Otud7b, Parp10, Per1, Pias4, Ppm1a, Ppm1b, Ppp2cb, Prdx2, Prmt2, Pycard, Rbx1, Rhoa, Rhoh, Riok3, Ripk1, Ripk2, Rnf31, Rora, Sbno1, Sirpa,
Sirt1, Siva1, Slc39a8, Snip1, Spi1, Stat1, Stat3, Tab2, Tab3, Tank, Tax1bp1, Tgfbr3, Tle1, Tmc8, Tmsb4x, Tnfaip3, Tnip1, Tnip2, Tnip3, Traf6, Traip, Trem2, Trim28, Trim39, Trim40,
Trim59, Tspan6, Tut4, Usp10, Usp20, Zc3h12a, Zmynd11

Set: GOBP_NEGATIVE_REGULATION_OF_CANONICAL_NF_KAPPAB_SIGNAL_TRANSDUCTION
negative regulation of canonical NF-kappaB signal transduction
Exact source: GO:0043124
